OMIM Gene-Disease Associations
Organism: Homo sapiens
Source: Harmonizome
Disease- or phenotype-causing gene mutations for heritable human diseases or phenotypes curated from biomedical publications

dna topoisomerase i, camptothecin-resistant: TOP1
[skin/hair/eye pigmentation 7, blond/brown hair]: KITLG
congenital disorder of glycosylation, type iv: NGLY1
cone-rod dystrophy 9: ADAM9
megalencephalic leukoencephalopathy with subcortical cysts 2a: HEPACAM
leukemia/lymphoma, b-cell, 3: BCL3
{septic shock, susceptibility to}: TNF
spinal muscular atrophy, x-linked 2, infantile: UBA1
congenital disorder of glycosylation, type ig: ALG12
mental retardation, autosomal recessive 2: CRBN
{pregnancy loss, recurrent, susceptibility to, 1}: F5
congenital heart defects, nonsyndromic, 1, x-linked: ZIC3
microcephaly, amish type: SLC25A19
{meningioma, familial, susceptibility to}: SMARCE1, SUFU
sandhoff disease, infantile, juvenile, and adult forms: HEXB
[mean platelet volume qtl3]: MPVQTL3
{intracranial hemorrhage in brain cerebrovascular malformations, susceptibility to}: IL6
mitochondrial complex iv deficiency: COA8, COA5, COX10, COX20, PET100
  OMIM mapping confirmed by DO. [SN]. (Human Disease Ontology, DOID_3762)
46xy sex reversal 8: AKR1C2
{coronary heart disease, susceptibility to, 8}: CHDS8
multiple mitochondrial dysfunctions syndrome 2: BOLA3
[birth weight qtl4]: BWQTL4
mental retardation, autosomal dominant 21: CTCF
cardiomyopathy, dilated, 1k: CMD1K
cystathioninuria: CTH
  An elevated urinary concentration of cystathionine. (Human Phenotype Ontology, HP_0003153)
agammaglobulinemia and isolated hormone deficiency: BTK
tietz albinism-deafness syndrome: MITF
{diabetes mellitus, noninsulin-dependent 1}: CAPN10
microcephaly 2, primary, autosomal recessive, with or without cortical malformations: WDR62
aortic valve disease 2: SMAD6
